# lymphoid lineage cell migration into thymus

Organism: Gallus gallus
Source: Gene Ontology annotations
Aspect: biological process
Evidence codes: IEA electronic annotation

The movement of a lymphoid lineage cell (also called a lymphoid lineage restricted progenitor cell) into the thymus. Lymphoid lineage cells enter and exit the thymus several times as part of this process.

Genes annotated directly (2):
- FOXN1 (forkhead box N1): involved in, IEA
- BCL11B (BCL11 transcription factor B): involved in, IEA

Identifier: GO:0097535
Synonyms: lymphoid lineage restricted progenitor cell migration into thymus
Parent terms: is a lymphoid lineage cell migration
